Organism: Homo sapiens
Source: DisGeNET, all sources
Class: Congenital Abnormality

Score 0.3 or more (4):
- TRIM36 (tripartite motif containing 36)
- MTHFR (methylenetetrahydrofolate reductase)
- VANGL2 (VANGL planar cell polarity protein 2)
- THAS (thoracoabdominal syndrome)

Score 0.1 to 0.3 (27):
EFNA5, LMO4, CECR2, FUZ, HOXD13, CCL2, TBXT, KIAA0586, B4GAT1, RPGRIP1L, B9D1, WDPCP, TMEM216, DACT1, MKS1, CEP55, RPGRIP1, CC2D2A, TMEM231, CSPP1, TCTN2, CEP290, B9D2, VANGL1, TMEM107,
TMEM67, KIF7

Score below 0.1, mostly text-mined (28):
AFP, ABO, BMP4, CASP3, CASP8, COMT, DVL3, FAP, FOLH1, GOLGA4, HLA-B, HOXA10, IRF6, LMNB1, MSX2, MTHFD1, MTRR, PCMT1, PRKACB, CXCL6, CUL4B, FOXN1, CELSR1, TUBGCP2, SCRIB,
WIPI1, MIR212, MIR451A

Disease: Anencephaly
UMLS: C0002902
